Disease: dehydrated hereditary stomatocytosis
Species: Drosophila melanogaster
Database: Alliance of Genome Resources disease annotations
Description: A hemolytic anemia characterized by altered intracellular cation content and cellular dehydration of erythocytes resulting in increased mean corpuscular hemoglobin concentrations and altered cell shapes.
Identifier: DOID:0111575
Synonyms: desiccytosis gardos; DHS; hereditary desiccytosis; hereditary xerocytosis; xerocytosis gardos
Parent terms: is a congenital hemolytic anemia
Child terms with annotated genes: dehydrated hereditary stomatocytosis 1 (2)
Evidence codes: IEA electronic annotation

Associated genes (2):
- Piezo (piezo): implicated via orthology, IEA based on PIEZO2 (Hsa), pezo-1 (Cel)
- Pzl (Piezo-like): implicated via orthology, IEA based on PIEZO2 (Hsa), pezo-1 (Cel)
